# hydrogen cyanide

Organism: Homo sapiens
Source: DSigDB
Evidence: text mining of abstracts

Genes named with it (6):
- CTSH (cathepsin H): PMID 20030504, 24323474, 23658062, 20337582, 24146999
- CXCR1 (C-X-C motif chemokine receptor 1): PMID 24615841, 22676854, 24038657, 24192188, 20145850, 22969519
- MALAT1 (metastasis associated lung adenocarcinoma transcript 1): PMID 21302542, 21302562, 21302544, 22704552, 23020320, 20884343
- MAOB (monoamine oxidase B): PMID 24247011, 23122857, 23122857, 23122857, 22100142, 22100142
- PMP2 (peripheral myelin protein 2): PMID 21341644, 24984763, 19955013, 22954332, 20528011, 21978376
- SLC52A2 (solute carrier family 52 member 2): PMID 22505998, 19954978, 23614528, 22742641, 21041084, 24974342
